lncRNA 430945
Homo sapiens, LncTarD

Positively regulated targets (1):
- RORA (RAR related orphan receptor A): Atherosclerosis, cell proliferation(+);cell migration(+); PMID 30957191

Negatively regulated targets (1):
- RHOA (ras homolog family member A): Atherosclerosis, cell proliferation(+);cell migration(+); PMID 30957191
